# actin cytoskeleton morphology: abnormal (nocodazole)

Organism: Saccharomyces cerevisiae S288C
Source: Saccharomyces Genome Database phenotype annotations

Genes whose perturbation gives this phenotype (1):
- CDC28 (cyclin-dependent serine/threonine-protein kinase CDC28): conditional, classical genetics, metaphase, premature assembly of the actomyosin ring (AMR) in 73% of metaphase-arrested cells compared to 27% i PMID:24413167

Parent terms: is a actin cytoskeleton morphology: abnormal
